Set: Mediastinal (Thymic) Large B-Cell Lymphoma
Species: Homo sapiens
Database: Enrichr library DisGeNET
Set type: genes associated with a disease
Resource: https://www.disgenet.org

Genes (37):
STAT6 REL PIK3CD IL13 AICDA KMT2A SOCS1 CGB3 CGA MAL BCL6 CD274 AKT1 XPO1 MS4A1 PIK3CB JAK2 CGB5 IGH IL4 PAX5 NFKB1 PIK3CG PDCD1LG2 PIK3CA
CGB8 BCL2A1 CIITA BCL2 FUT4 TCL1B TCL1A MYC PDCD1 IL4I1 HTC2 KRT20
